Set: int1VL(WBbt:0004360)
Species: Caenorhabditis elegans
Database: WormEnrichr library Anatomic Associations WormBase 2018
Set type: genes associated with an anatomical structure

Genes (9):
- elt-2 (Transcription factor elt-2)
- F53H8.3 (Major facilitator superfamily (MFS) profile domain-containing protein)
- K04F10.2 (Protein KATNIP homolog)
- mir-240 (ncRNA)
- mir-786 (ncRNA)
- nhr-178 (Nuclear Hormone Receptor family)
- nhr-79 (Nuclear hormone receptor family member nhr-79;Nuclear receptor domain-containing protein)
- rpl-5 (Large ribosomal subunit protein uL18)
- srh-2 (G protein-coupled receptor;Serpentine Receptor, class H)
